Organism: Rattus norvegicus
Source: miEAA, miRBase Seed family mature

microRNAs (2):
- rno-miR-28-5p
- rno-miR-708-5p

microRNA set: AGGAGCU
